# SAQUINAVIR MESYLATE

Organism: Homo sapiens
Source: Harmonizome dataset DGIdb Drug Targets 2026
Set type: drug
Association: protein-drug associations by data aggregation and curation
Measurement: association by data aggregation

Genes (8):
ABCC1, NR1H4, RXRA, ATXN2, KCNH2, NFE2L2, CYP3A4, AR

Link: https://dgidb.org/results?searchType=drug&searchTerms=SAQUINAVIR MESYLATE
